Organism: Candida albicans SC5314
Source: Gene Ontology annotations
Aspect: biological process
Evidence codes: IBA biological aspect of ancestor; IGI genetic interaction; IMP mutant phenotype

Genes annotated directly (12):
- VPS4 (AAA family ATPase): acts upstream of or within, IMP PMID:18814053
- YPT1 (Rab family GTPase): acts upstream of or within, IGI with SGD:S000001856 PMID:11429473; IMP PMID:11429473; IMP PMID:16178371
- CUP5 (H(+)-transporting V0 sector ATPase subunit c): acts upstream of or within, IMP PMID:23913543
- SEC9 (Sec9p): acts upstream of or within, IMP PMID:24911595
- SEC18 (AAA family ATPase): acts upstream of or within, IGI with SGD:S000000284 PMID:8212895
- SEC4 (Rab family GTPase): acts upstream of or within, IMP PMID:16178371
- ARL1 (Arf family GTPase): acts upstream of or within, IMP PMID:28192532
- UBI4 (ubiquitin): acts upstream of or within, IMP PMID:40397362
- PEP7 (Pep7p): acts upstream of or within, IMP PMID:17005990
- SSO2 (syntaxin): acts upstream of or within, IMP PMID:24911595
- PEP12 (SNAP receptor): acts upstream of or within, IMP PMID:20023068
- VPS11 (tethering complex subunit): acts upstream of or within, IMP PMID:12796286

Genes annotated directly: involved in, IBA (6):
- CAALFM_C109950CA (uncharacterized protein)
- CAALFM_C501900CA (uncharacterized protein)
- CAALFM_C704150WA (uncharacterized protein)
- CAALFM_CR03260WA (uncharacterized protein)
- CAALFM_CR06850CA (uncharacterized protein)
- SEC21 (coatomer subunit gamma)

GO term: protein secretion
The controlled release of proteins from a cell.
Identifier: GO:0009306
Parent terms: is a protein transport; is a secretion by cell; is a establishment of protein localization to extracellular region; is a protein localization to extracellular region
